USF1 (upstream transcription factor 1) (part 4 of 5)
Homo sapiens, UniBind robust binding sites

Method: ChIP-seq peaks with a well-placed motif match, within 1000 bases of a transcription start site; from most of the collection's experiments

Genes with a site, most supported first, continued:
TLCD4, TLCD4-RWDD3, MIR137HG, MIR137, MIR2682, PALMD, SLC35A3, AC118553.1, ENSG00000283761, SLC71A1, ENSG00000288826, LRRC39, AC099670.3, VAV3, EEIG2, WDR47, TMEM167B, TMEM167B-DT, PSRC1, SORT1, ATXN7L2, AL450468.2, AHCYL1, STRIP1, LOC105378895,
KCNC4, KCNC4-DT, ENSG00000273373, ENSG00000283999, ENSG00000224167, LRIG2, LRIG2-DT, MAGI3, SYT6, TRIM33, TSPAN2, LOC112268234, RNU6-817P, ATP1A1-AS1, LINC01762, CD58, IGSF3, PTGFRN, AL157904.1, RNA5SP55, TRIM45, SPAG17, LOC105378930, RNVU1-15, RNVU1-14,
AC245014.3, RNVU1-31, PDZK1, PEX11B, GNRHR2, POLR3GL, ANKRD34A, RNVU1-6, ENSG00000233396, AC239799.2, CCT8P1, RNVU1-7, H2AC20, H2AC21, H2BC21, ENSG00000285554, ANP32E, RPRD2, ENSA, LOC112268239, CTSS, C1orf56, CDC42SE1, MLLT11, ZNF687,
ZNF687-AS1, TUFT1, AL365436.2, AL391335.1, RORC, AL450992.1, S100A11, PRR9, PGLYRP4, S100A3, S100A2, S100A16, S100A14, CHTOP, ENSG00000271853, AL162258.2, INTS3, SLC27A3, CRTC2, HAX1, RNU6-239P, RPSAP17, ENSG00000237920, ENSG00000289103, EFNA1,
SLC50A1, MUC1, MTX1, KHDC4, ARHGEF2, ARHGEF2-AS1, MEX3A, SEMA4A, TMEM79, SMG5, CRABP2, AL590666.5, SNHG28, LOC124904434, LINC01133, PIGM, ATP1A4, VANGL2, LY9, ARHGAP30, NR1I3, ENSG00000289141, HSPA6, FCRLB, DUSP12,
SH2D1B, UAP1, ENSG00000259788, DDR2, RNA5SP63, LRRC52, MGST3, UCK2, FAM78B, POU2F1, ENSG00000272205, CREG1, Z99943.1, ENSG00000250762, MPC2, DCAF6, TIPRL, SFT2D2, ENSG00000285622, BLZF1, NME7, Z97200.1, MYOC, VAMP4, SUCO,
TEX50, RC3H1, RC3H1-DT, RABGAP1L, C1orf220, SNORA63, AXDND1, ENSG00000261831, KIAA1614-AS1, MR1, ENSG00000289573, ENSG00000228918, GLUL, LINC01686, LAMC1, LAMC2, SWT1, TRMT1L, GS1-204I12.4, LOC107985241, RGS2, CDC73, DENND1B, TMEM9, LAD1,
AC119427.1, TIMM17A, AL691482.3, PTPRVP, LGR6, MGAT4EP, ACTG1P25, ENSG00000291234, TMEM183A, LINC01353, ENSG00000288925, LAX1, SOX13, AL592146.2, BLACAT1, RHEX, CR1L, CD46P1, ENSG00000203709, ENSG00000289071, ENSG00000224260, G0S2, RNU5A-8P, KCNH1, ENSG00000234233,
SLC30A1, ENSG00000288738, NEK2, NEK2-DT, DTL, INTS7, AC092803.2, FLVCR1, FLVCR1-DT, VASH2, RPS6KC1, SMYD2, EPRS1, ENSG00000231529, HLX, ENSG00000289142, DUSP10, CAPN2, TP53BP2, ENSG00000288999, SEPTIN7P13, ENSG00000291068, DEGS1, CNIH3, CNIH3-AS2,
TMEM63A, ENSG00000213032, H3-3A, ENSG00000272562, PSEN2, ENSG00000288674, JMJD4, PRSS38, LINC02809, GUK1, IBA57, OBSCN-AS1, LOC101927401, RNF187, ENSG00000279306, FTH1P2, ENSG00000229840, NUP133, ENSG00000223635, TRIM67-AS1, AL353052.2, ENSG00000224436, RN7SL299P, RPS7P3, MAP3K21,
ENSG00000289057, AL160408.3, LINC01132, ENSG00000289377, LNCATV, RBM34, ENSG00000289114, ARID4B, GGPS1, GNG4, LOC105373223, CHRM3, KMO, OPN3, CHML, AL133390.1, MAP1LC3C, SDCCAG8, CEP170, ZBTB18, ENSG00000289055, ADSS2, CATSPERE, ENSG00000230813, ENSG00000229112,
AHCTF1, ZNF695, LINC02897, ENSG00000227671, ZNF496, ZNF496-DT, ENSG00000289728, ENSG00000276520, ENSG00000286015, ZNF692, ZNF692-DT, DIP2C-AS1, DIP2C, GTPBP4, AL359878.1, ENSG00000231743, PFKP, ENSG00000289994, ENSG00000229672, ENSG00000233117, MANCR, AKR1E2, AKR1C3, ENSG00000242147, PRKCQ-AS1,
ENSG00000289239, TAF3, ENSG00000228027, CELF2, ECHDC3, PROSER2-AS1, DHTKD1, OPTN, CCDC3, ENSG00000289266, MCM10, AL355870.1, HSPA14, MSANTD7, DCLRE1C, MEIG1, PTER, TRDMT1, NSUN6, MIR1915, MASTL, YME1L1, AL160291.1, RAB18, LINC00837,
SVIL, ENSG00000288874, MIR7162, KIF5B, ENSG00000235113, CREM, AL392046.1, FZD8, MIR4683, ZNF25, ZNF25-DT, ZNF33A, ZNF33B, LOC105378268, ZNF487, ZNF485, CAP1P2, ZNF32, ENSG00000237590, DEPP1, OR13A1, ZFAND4, ENSG00000226964, ARHGAP22, WDFY4,
DRGX, AL117341.1, DKK1, PRKG1-AS1, TFAM, BICC1, SLC16A9, ANK3, ENSG00000254271, RHOBTB1, LOC107984236, RTKN2, ADO, ENSG00000224412, MRPL35P2, CTNNA3, ENSG00000234102, DDX50, KIFBP, TACR2, TYSND1, SAR1A, ADAMTS14, SGPL1, ENSG00000289738,
PCBD1, ENSG00000289739, ENSG00000289592, P4HA1, NUDT13, ECD, FAM149B1, SEC24C, LOC124902453, ZSWIM8, NDST2, ENSG00000272916, KAT6B, ENSG00000237882, DUSP13B, AC010997.3, LRMDA, AC010997.2, KCNMA1, AC010163.2, AL133481.1, ENSG00000235924, ENSG00000236217, ENSG00000227515, LINC00857,
DYDC2, DYDC1, ENSG00000231060, AC069540.2, GHITM, CCSER2, MIR346, AL844892.2, WAPL, WAPL-DT, LDB3, MINPP1, MIR4678, ENSG00000286445, ANKRD22, ACTA2, LIPA, IFIT5, AL157400.1, KIF20B, AL157400.3, PCGF5, FGFBP3, FGFBP3-AS1, BTAF1,
CPEB3, MARCHF5, IDE, EXOC6, FFAR4, SLC35G1, PLCE1, PLCE1-AS1, CC2D2B, ENTPD1-AS1, BLNK, TM9SF3, PIK3AP1, MIR607, MORN4, MARVELD1, PYROXD2, NKX2-3, SLC25A28, ENSG00000260475, COX15, CUTC, ENSG00000285932, DNMBP, CYP2C23P,
ERLIN1, SCD, ENSG00000231188, AL133215.1, KAZALD1, KAZALD1-DT, LBX1, BTRC, ELOVL3, NFKB2, FBXL15, MIR146B, RNU6-1231P, NT5C2, INA, CALHM1, AL121929.2, SFR1, CFAP58, CFAP58-DT, LINC02620, RBM20, ENSG00000289954, ADRA2A, ZDHHC6,
VTI1A, ENSG00000234393, ENSG00000273904, AFAP1L2, ABLIM1, TRUB1, ATRNL1, HSPA12A, VAX1, SLC18A2, FAM204A, NANOS1, LINC03036, GRK5, GRK5-AS1, INPP5F, PLPP4, ENSG00000227307, FGFR2, DMBT1L1, C10orf88, LHPP, FAM53B, AL731577.2, ENSG00000289280,
AL731571.1, BCCIP, UROS, AL589787.2, C10orf90, MKI67, MGMT, AL139123.1, FP565171.1, PPP2R2D, JAKMIP3, ENSG00000235010, LINC02870, INPP5A, MIR202HG, MIR202, ADAM8, PRAP1, ECHS1, CYP2E1, SYCE1, AL731769.2, BET1L, RIC8A, SIRT3,
NLRP6, PGGHG, SIGIRR, LMNTD2-AS1, MIR210, MIR210HG, EPS8L2, SNORA52, CHID1, PRADX, SYT8, TSPAN32, C11orf21, PHLDA2, NAP1L4, CARS1, AC108448.3, AC108448.1, OR51C4P, ENSG00000176752, HBD, ENSG00000229093, OR52P1, OR52Q1P, CCKBR,
RRP8, ILK, AC091564.2, NLRP10, LMO1, DENND5A, ADM, IRAG1, CTR9, EIF4G2, ZBED5, ZBED5-AS1, MIR8070, BMAL1, ENSG00000290083, BTBD10, AC021269.3, FAR1, ENSG00000254791, ENSG00000253072, SOX6, PLEKHA7, RPS13, TSG101, ENSG00000289499,
UEVLD, ENSG00000270607, ENSG00000171714, SVIP, AC006299.1, ANO3, ENSG00000254819, CCDC34, MIR8087, KIF18A, METTL15, ELP4, IMMP1L, EIF3M, PRRG4, QSER1, TCP11L1, AL049629.1, ELF5, ENSG00000255427, LDLRAD3, ACCSL, RPL7AP79, CRY2, LARGE2,
MDK, CHRM4, CSTPP1, AC090589.2, DDB2, MADD, SPI1, RAPSN, PTPMT1, FNBP4, AP000781.1, SSRP1, ZDHHC5, MED19, TMX2, TMX2-CTNND1, FAM111A, FAM111A-DT, LOC100422399, LOC102723575, TCN1, MS4A1, MS4A13, LINC00301, CCDC86-AS1,
TMEM109, TMEM109-DT, ENSG00000256196, VWCE, CPSF7, SDHAF2, ENSG00000256591, LRRC10B, MIR4488, MIR1908, FADS3, RPS2P37, SCGB1D2, ASRGL1, AP003306.2, TUT1, ENSG00000255508, INTS5, CSKMT, ENSG00000255432, C11orf98, UQCC3, BSCL2, POLR2G, TMEM179B,
AP001160.3, STX5, STX5-DT, TEX54, RNU6-45P, FLRT1, AP000721.2, CATSPERZ, AP003774.1, SF1, ENSG00000269038, CDC42BPG, PPP2R5B, SAC3D1, CDCA5, ZFPL1, ZNHIT2, AP003068.3, ENSG00000278952, SYVN1, SPDYC, POLA2, ENSG00000285816, AP000944.6, FAUP4,
MASCRNA, TALAM1, MAP3K11, SIPA1, RNASEH2C, AP5B1, OVOL1, SART1, CST6, PACS1, AP006287.2, YIF1A, CD248, RIN1, AP001107.5, PELI3, BBS1, ZDHHC24, ACTN3, RBM4B, RHOD, KDM2A, AP001885.3, SSH3, AIP,
CDK2AP2, ENSG00000289343, NUDT8, ALDH3B2, TCIRG1, C11orf24, LOC105369363, PPP6R3, GAL, SMIM38, ENSG00000260877, ENSG00000255539, AP003783.1, RNF121, XNDC1N, XNDC1N-ZNF705EP-ALG1L9P, NUMA1, LRRC51, LRTOMT, FOLR1, CLPB, ENSG00000276109, PDE2A, PDE2A-AS1, ENSG00000256347,
P2RY6, ARHGEF17, RELT, RAB6A, AP002770.1, LIPT2, LIPT2-AS1, RPS3, SNORD15A, KLHL35, EMSY, EMSY-DT, AP003119.3, INTS4, ENSG00000288853, NARS2, ENSG00000255063, PRCP, DDIAS, RAB30, RAB30-DT, ANKRD42, ANKRD42-DT, FZD4, CTSC,
LOC101929174, ENSG00000261645, DEUP1, PIWIL4, AMOTL1, ENDOD1, FGFR3P2, ENSG00000255679, ARHGAP42, ARHGAP42-AS1, PGR, ENSG00000282728, CEP126, BIRC3, RPL21P96, PDGFD, POGLUT3, ENSG00000254798, C11orf52, TEX12, TTC12, TTC12-DT, APOA4, ENSG00000235910, PCSK7,
RNF214, FXYD6-AS1, IL10RA, TMPRSS4, MPZL2, ENSG00000280032, UBE4A, ATP5MG, AP001267.1, ENSG00000285827, AP001267.4, AP001267.2, TMEM25, TTC36-AS1, IFT46, RN7SL688P, H2AX, NLRX1, ENSG00000263873, POU2F3, ENSG00000271022, OR8F1P, OR8G2P, OR8G7P, VSIG2,
MSANTD2, MSANTD2-AS1, HYLS1, CDON, ENSG00000288975, FLI1, LOC101929538, KCNJ5, TP53AIP1, AP003500.1, NFRKB, PRDM10, PRDM10-DT, LINC02706, SLC6A13, KDM5A, B4GALNT3, WNK1, LINC00940, FKBP4, ENSG00000256030, AC005865.2, ENSG00000291189, TIGAR, FERRY3,
RAD51AP1, KCNA6-AS1, AC005906.2, CD9, RN7SL391P, TAPBPL, CD27-AS1, ENSG00000255966, ENSG00000269968, NOP2, CHD4, ENSG00000285238, ACRBP, ING4, AC125494.1, MLF2, TPI1, C12orf57, RNU7-1, U47924.2, PTPN6, MIR141, MIR200C, MIR200CHG, LPCAT3,
RBP5, FOXJ2, FAM90A1, ALG1L10P, FAM86FP, AC092745.5, LINC00612, A2M-AS1, STYK1, YBX3, ENSG00000255790, MANSC1, BORCS5, LOH12CR2, DUSP16, GPRC5A, GRIN2B, GUCY2C, H4C16, EPS8, DERA, C2CD5, ENSG00000250166, SOX5, IRAG2,
RNU4-67P, BHLHE41, SSPN, MED21, STK38L, PTHLH, ENSG00000258202, DENND5B-AS1, BICD1, BICD1-AS1, FGD4, PKP2, ENSG00000256986, ENSG00000257718, GXYLT1, ZCRB1, PRICKLE1, ENSG00000240759, TWF1, TMEM117, ARID2, ENSG00000289229, ENSG00000278896, AMIGO2, PCED1B,
TMEM106C, ENSG00000279840, COL2A1, ASB8, CACNB3, RND1, WNT10B, DHH, TUBA1B, TUBA1A, C1QL4, DNAJC22, SPATS2, KCNH3, AC020612.4, AC020612.3, PRPF40B, BCDIN3D, AQP5, GPD1, LIMA1, MIR1293, POU6F1, AC068987.2, TMDD1,
ACVR1B, ATG101, KRT7, TNS2, PFDN5, ENSG00000288663, TARBP2, AC023509.3, AC076968.1, HOXC11, NEUROD4, TMT1B, RDH5, CDK2, PMEL, AC025162.1, IKZF4, ERBB3, ZC3H10, SMARCC2, AC073896.4, NABP2, COQ10A, IL23A, ATP5F1B,
SNORD59A, ACKR5, COXFA4L2, INHBE, LOC124902947, ARHGAP9, MARS1, DCTN2, ENSG00000224713, TSPAN31, CYP27B1, SLC16A7, MON2, RXYLT1, SRGAP1, RASSF3, HMGA2-AS1, LLPH, LLPH-DT, ENSG00000228144, ENSG00000256917, YEATS4, KCNMB4, ZFC3H1, TPH2,
TRHDE, ENSG00000236333, LINC02882, ENSG00000257364, AC025257.1, PHLDA1, E2F7, METTL25, CCDC59, TMTC2, RASSF9, TMTC3, CEP290, ENSG00000289384, ENSG00000286021, ENSG00000274647, ENSG00000289605, LINC02404, BTG1, ENSG00000245904, ENSG00000257345, LINC02412, NUDT4, ENSG00000257252, CRADD,
CRADD-AS1, PGAM1P5, ENSG00000289949, NEDD1, ENSG00000279190, RNU4-41P, SLC9A7P1, SLC25A3, APAF1, IKBIP, ANKS1B, DRAM1, RPL9P24, NUP37, PARPBP, ENSG00000257681, AC089983.2, EID3, NOPCHAP1, RNU7-94P, POLR3B, MTERF2, ENSG00000258072, AC008119.1, SVOP,
ENSG00000279630, USP30, AC007637.1, RNU4-32P, FAM222A-AS1, ENSG00000286220, ENSG00000290863, ENSG00000289311, ARPC3, VPS29, RAD9B, ENSG00000278993, MYL2, NAA25, MIR1302-1, OAS2, TBX3, TBX3-AS1, MAP1LC3B2, ENSG00000290033, FBXO21, RN7SKP197, BICDL1, SIRT4, TRIAP1,
GATC, SRSF9, MLEC, RHOF, DIABLO, LOC128125816, AC027290.1, ARL6IP4, MPHOSPH9, MTRFR, AC145423.3, RILPL1, ATP6V0A2, CCDC92, ZNF664, ENSG00000274874, ENSG00000256827, UBC, MIR5188, AC061709.2, AC130404.2, ENSG00000226356, AC140118.1, SFSWAP, EP400,
AC138466.3, FBRSL1, PXMP2, POLE, ENSG00000256632, CHFR, ENSG00000236617, ST6GALNAC4P1, ZMYM5, AL355001.2, GJA3, GJB6, CRYL1, IL17D, AL161772.1, ENSG00000279135, XPO4, LINC00327, NUP58, AL590787.1, RNF6, AL138966.2, WASF3, USP12, ENSG00000230641,
GSX1, CDX2, PAN3, SLC7A1, ENSG00000236258, ENSG00000232117, LINC00385, ENSG00000279499, ENSG00000234535, AL139383.1, RFC3, CCNA1, UFM1, LINC00571, SLC25A15, SUGT1P3, VWA8, VWA8-AS1, ENOX1, AL162713.1, AL162713.2, CCDC122, LACC1, TSC22D1, TSC22D1-AS1,
NUFIP1, GPALPP1, AL138963.4, COG3, LCP1, LRRC63, RUBCNL, ENSG00000205105, SUCLA2, NUDT15, RB1, RB1-DT, LPAR6, AL161421.1, CDADC1, ENSG00000288743, CAB39L, SPRYD7, FAM124A, MIR4703, ENSG00000279677, SUGT1, SUGT1-DT, LOC124903236, DACH1,
DIS3, PIBF1, KLF5, RNU6-66P, LINC00393, LMO7, LMO7-AS1, SLITRK5, MIR4500HG, MIR17HG, TGDS, GPR180, ENSG00000289887, UGGT2, IPO5, FTLP8, DOCK9, ENSG00000280734, ENSG00000203441, CLYBL, ZIC5, ZIC2, AL355338.1, AL161431.1, NAXD,
NAXD-AS1, TEX29, ENSG00000235280, ENSG00000289354, AL356740.2, F7, GAS6, GAS6-DT, ENSG00000259060, EGILA, SLC39A2, LOC101929718, AL161668.2, OR5AU1, TOX4, RAB2B, TRAV16, ENSG00000256221, TRDJ4, LRP10, PRMT5, PRMT5-DT, AJUBA, ENSG00000258457, ENSG00000259132,
ENSG00000280129, SLC7A8, HOMEZ, PPP1R3E, THTPA, AP1G2, DHRS4, DHRS4-AS1, CARMIL3, PCK2, TM9SF1, ENSG00000288820, TINF2, ENSG00000289979, ENSG00000287481, SCFD1, DTD2, ENSG00000203546, AL163973.3, NUBPL, ENSG00000257155, AL352984.1, RNU6-7, RNU6-8, NPAS3,
BAZ1A-AS1, ENSG00000151327, PSMA6, INSM2, BRMS1L, AL162311.3, MBIP, AL132857.1, SLC25A21-AS1, MIPOL1, SSTR1, SEC23A, SEC23A-AS1, ENSG00000258998, DORIP1, ENSG00000258633, LRR1, RN7SL3, TRIM9, RTRAF, ERO1A, DDHD1, DDHD1-DT, AL365295.2, AL163953.1,
LOC124903317, CNIH1, CGRRF1, SAMD4A, GCH1, DLGAP5, KTN1, KTN1-AS1, AP5M1, EXOC5, DAAM1, SIX4, AL161756.1, ENSG00000289290, PLEKHG3, SPTB, ENSG00000288779, GPX2, FNTB, RNU2-14P, AL355076.2, GPHN, ARG2, VTI1B, RDH11,
RAD51B, AL133313.1, ZFP36L1, ENSG00000289626, EXD2, PLEKHD1, AL157996.2, COX16, ENSG00000275630, AC004817.3, AC004817.2, DCAF4, ZFYVE1, PAPLN, HEATR4, COQ6, FAM161B, ABCD4, VRTN, YLPM1, RPS6KL1, EIF2B2, MLH3, NEK9, AL049780.2,
ENSG00000258740, ENSG00000259687, ENSG00000289844, AF107885.2, ESRRB, LRRC74A, IRF2BPL, AC007686.3, POMT2, GSTZ1, AHSA1, VIPAS39, SPTLC2, ALKBH1, SLIRP, CEP128, STON2, ZC3H14, CHGA, ASB2, BDKRB1, AL049833.2, CCNK, SETD3, AL160313.1,
WARS1, WDR25, ENSG00000258620, RN7SKP92, SNORD114-23, SNORD114-22, ENSG00000258404, LINC00239, PPP2R5C, ENSG00000289049, ENSG00000259161, HSP90AA1, WDR20, ZNF839, CINP, TECPR2, RCOR1, AL132801.1, ENSG00000259717, RNU7-160P, KIF26A, ENSG00000258748, ENSG00000289840, LINC02691, TMEM179,
ZBTB42, RPS26P49, CEP170B, CLBA1, AL928654.2, IGHA1, NIPA2, CYFIP1, SNORD115-24, ENSG00000224078, LCIIAR, TJP1, AC022613.2, RNU6-466P, MTMR10, ENSG00000259720, LINC02352, LINC03034, LOC105370759, EMC7, PGBD4, KATNBL1, LPCAT4, GOLGA8A, GOLGA8B,
ZNF770, CDIN1, ENSG00000175779, SRP14, SRP14-DT, BUB1B, ENSG00000137843, PAK6-AS1, CCDC9B, KNSTRN, AC013356.2, RAD51, RAD51-AS1, C15orf62, PPP1R14D, ENSG00000251161, DLL4, CHAC1, LOC105376713, OIP5, NUSAP1, RTF1, RPAP1, PLA2G4B, TMEM87A,
GANC, ZNF106, SNAP23, HAUS2, LRRC57, ENSG00000285942, STARD9, TMEM62, CCNDBP1, AC068724.1, LOC124903478, ATP5PDP1, PDIA3, CATSPER2P1, ELL3, B2M, PATL2, SORD2P, DUOX1, COXFA4L3, DUT, DUT-AS1, CEP152, ENSG00000259700, MIR4716,
AC022306.2, SLC27A2, AC020891.2, AC020891.1, DMXL2, SCG3, LYSMD2, LEO1, ENSG00000259712, MYO5C, PIGB, PIGBOS1, AC090518.1, ZNF280D, ENSG00000260870, LIPC-AS1, ENSG00000278513, SLTM, RNF111, CCNB2, MYO1E, BNIP2, ENSG00000259238, ANXA2, ICE2,
RORA-AS1, C2CD4A, TPM1, ENSG00000259498, HERC1, ENSG00000275785, PPIB, CSNK1G1, RBPMS2, AC103691.1, RNU5A-1, DPP8, MIR4311, AAGAB, IQCH, SKOR1-AS1, PIAS1, CALML4, FEM1B, ENSG00000260657, EWSAT1, GLCE, U3, ENSG00000259215, AC009269.3,
GRAMD2A, ENSG00000273025, BBS4, HIGD2B, STOML1, ISLR2, STRA6, CCDC33, CCDC33-AS1, SEMA7A, CSK, MIR4513, SCAMP2, NRG4, TMEM266-AS1, RCN2, ENSG00000278991, HMG20A, PEAK1, SKIC8, AC090607.5, ENSG00000279373, PSMA4, ENSG00000279394, MTHFS,
AC015871.7, ST20-MTHFS, ENSG00000288604, TLNRD1, LOC128071545, AP3B2, ENSG00000259315, ENSG00000279758, SNHG21, AC105339.6, HOMER2, BTBD1, MIR4515, ENSG00000235370, AKAP13, MIR7706, ENSG00000259560, MFGE8, ENSG00000260123, ABHD2, AC013565.3, MIR9-3HG, AC133637.2, TICRR, WDR93,
PEX11A, ENSG00000280377, U7, IDH2, ENSG00000259685, RN7SL736P, ZNF774, LINC01585, RN7SL363P, FURIN, FES, UNC45A, ENSG00000258765, AC091544.4, ENSG00000272888, ENSG00000289200, MCTP2, LOC105370993, ENSG00000259702, TUBAP12, ENSG00000251209, AC015660.5, MEF2A, SPATA41, AC015712.1,
GCAWKR, ALDH1A3-AS1, SNRPA1, SNRPA1-DT, AC090164.2, ENSG00000259695, TARS3, HBM, RGS11, AXIN1, RAB11FIP3, AL023881.1, CAPN15, ENSG00000277142, PIGQ, NHLRC4, METTL26, ANTKMT, LMF1-AS1, SSTR5, SSTR5-AS1, AC120498.6, UBE2I, AC120498.9, UQCC4,
TMEM204, IFT140, NUBP2, SPSB3, SYNGR3, AC005606.2, NPW, MIR1225, PKD1-AS1, RAB26, E4F1, TEDC2-AS1, TBC1D24, AC106820.4, SRRM2, PRSS21, PRSS22, AC003965.2, ENSG00000289222, PAQR4, ENSG00000289281, CLDN9, LOC124900372, AJ003147.1, ZNF200,
LINC00921, ENSG00000290183, TRIDDENT, ENSG00000262471, ENSG00000280063, ENSG00000275515, C16orf96, UBALD1, NUDT16L1, DNAAF8, ANKS3, ZNF500, SMIM22, USP7, GRIN2A, EMP2, AC007220.1, RMI2, AC109597.2, CPPED1, MRTFB, BMERB1, RPS15A, ITPRIPL2, ENSG00000261427,
AC130456.4, REXO5, ERI2, AC005632.3, CDR2-DT, OTOAP1, COG7, LOC124903667, LINC02194, TNRC6A, ARHGAP17, AC133552.5, LCMT1-AS1, IL21R-AS1, GSG1L, XPO6, SGF29, AC020765.2, RABEP2, CDIPT, CDIPTOSP, AC120114.2, TAOK2, PPP4C, TBC1D10B,
ZNF48, ZNF768, ENSG00000278922, ZNF747-DT, ENSG00000261459, ENSG00000260678, ENSG00000288983, HSD3B7, VKORC1, ENSG00000255439, ENSG00000280160, KAT8, AC135050.5, AC009088.3, FUS, TRIM72, ARMC5, AC026471.1, ENSG00000260724, ENSG00000261239, ENSG00000260909, HDIP1, GPT2, NETO2, ENSG00000260281,
PHKB, ITFG1, ABCC12, LONP2, ENSG00000260033, N4BP1, ENSG00000289119, ENSG00000260184, CNEP1R1, HEATR3, ENSG00000259843, TENT4B, CYLD, CYLD-AS1, MIR3181, AC025810.1, AC007333.1, CHD9NB, AKTIP, MTND5P34, SLC6A2, GNAO1, AC009102.4, ENSG00000279764, AC009102.2,
NUP93, NUP93-DT, CPNE2, ENSG00000260148, CCDC102A, LOC388282, USB1, ZNF319, MMP15, ENSG00000260186, RNU6-103P, NAE1, TRADD, FBXL8, ENSG00000265690, MATCAP1, ELMO3, ENSG00000280163, ENSG00000280214, ENKD1, C16orf86, TSNAXIP1, RANBP10, EDC4, ENSG00000263126,
SLC12A4, DPEP2, ENSG00000261864, MIR6773, AC020978.4, SLC7A6OS, PRMT7, CDH1, HAS3, PDF, NIP7, COG8, NOB1, VAC14-AS1, TLE7, ENSG00000262008, MARVELD3, AC009097.2, AP1G1, ZNF821, ZFHX3, AC009120.5, PSMD7, PSMD7-DT, WDR59,
AC099508.1, ZFP1, AC009054.2, TMEM170A, ENSG00000261717, ENSG00000291051, AC025287.2, LINC02125, MON1B, ADAMTS18, AC025284.1, AC106743.1, MAF, AC092130.1, MLYCD, AC040169.3, WFDC1, AC010551.1, ENSG00000261471, AC025280.2, ZDHHC7, AC133540.1, RPL10AP12, LOC100422319, AC092723.3,
AC130467.1, NR3C1P1, SLC7A5, BANP, IL17C, MVD, SNAI3-AS1, PIEZO1, CBFA2T3, ACSF3, LINC00304, ZNF778, ENSG00000200084, VPS9D1-AS1, AC092143.2, DRC4, RPH3AL, ENSG00000262294, AC087392.5, ENSG00000263017, AC144836.1, YWHAE, ENSG00000262777, CRK, PRPF8,
AC130343.2, SERPINF2, AC099684.3, ENSG00000263050, AC090617.2, SMG6, METTL16, CCDC92B, RAP1GAP2-AS1, TRPV1, ENSG00000262903, HASPIN, ZZEF1, CYB5D2, ANKFY1, SPNS2, ENSG00000229782, PSMB6, CHRNE, PFN1, ENO3, ENSG00000262678, KIF1C, INCA1, PIMREG,
TXNDC17, KIAA0753, LOC122526780, AC040977.1, SLC16A11, RPL7AP64, CLDN7, ENSG00000262302, AC003688.2, KCTD11, PLSCR3, TNFSF13, AC016876.3, MPDU1, MPDU1-AS1, SHBG, SAT2, ENSG00000279174, ENSG00000214999, ENSG00000288993, AURKB, CTC1, RPL26, ENSG00000263809, ENSG00000288750,
RNF222, NDEL1, MFSD6L, PIK3R5, PIK3R5-DT, AC118755.1, AC005323.1, SCO1, ADPRM, DNAH9, ENSG00000263684, ZNF18, ENSG00000289910, AC005277.2, ELAC2, HS3ST3A1, AC005304.1, COX10, COX10-DT, NCOR1, MIR1288, CENPV, UBB, ZNF624, AC098850.2,
NT5M, DRG2, MIR1180, MAPK7, LOC105371574, ENSG00000262681, ENSG00000230607, SPECC1-DT, USP22, ENSG00000274748, FTLP13, ENSG00000265453, KSR1, VTN, SUPT6H, SDF2, RPL23A, SNORD42B, AC010761.6, ERAL1, FAM222B, PHF12, SEZ6, NUFIP2, RNU4-34P,
SSH2, AC023389.1, EFCAB5, ENSG00000264435, AC005562.1, ENSG00000248121, ENSG00000290395, RAB11FIP4, MYO1D, MYO1D-DT, AC003687.1, CCT6B, ZNF830, RFFL, UNC45B, PEX12, GAS2L2, ENSG00000271013, RDM1, CCL3, AC243571.2, DDX52, MRPL45, SRCIN1, MIR4734,
AC006449.6, FBXL20, AC005288.1, GRB7, IKZF3, PSMD3, IGFBP4, ENSG00000279806, ENSG00000279775, KRT23, AC019349.1, KRT13, KRT15, HAP1, JUP, ACLY, CNP, AC100793.2, CNTNAP1, CCR10, RAMP2, RAMP2-AS1, AARSD1, ARL4D, DHX8,
ETV4, MEOX1, SOST, FAM215A, TMEM101, UBTF, AC003102.1, ENSG00000288877, AC003043.2, MEIOC, PLCD3, ACBD4, ARHGAP27, ENSG00000261575, ENSG00000291018, GOSR2, ENSG00000261886, ENSG00000262633, MIR5089, OSBPL7, SP6, SP2, ENSG00000264920, AC018521.2, PRR15L,
COPZ2, MIR152, HOXB2, HOXB-AS1, AC103702.1, HOXB5, RPL9P28, ENSG00000244559, SNF8, ENSG00000289021, ZNF652, ZNF652-AS1, ENSG00000249406, SPATA20, CACNA1G, ABCC3, AC005920.4, LINC02071, AC005823.1, ENSG00000267452, ENSG00000263096, PCTP, ENSG00000279281, ENSG00000280028, MSI2-AS1,
MRPS23, VEZF1, ENSG00000280233, SRSF1, ENSG00000266086, TSPOAP1, MIR142, SUPT4H1, SEPTIN4, RAD51C, TEX14, IGBP1C, PRR11, SKA2, ENSG00000278863, MIR4729, AC025048.1, APPBP2, ENSG00000259349, RN7SL606P, LINC02875, INTS2, KCNH6, TACO1, PSMC5,
FTSJ3, ERN1, ENSG00000289957, AXIN2, HELZ, C17orf58, KPNA2, LRRC37A16P, FAM20A, ENSG00000228639, LINC01152, SOX9, SOX9-AS1, LINC02003, COG1, AC032019.1, RNA5SP448, GPRC5C, NAT9, SLC38A12, FADS6, USH1G, OTOP2, ATP5PD, KCTD2,
SUMO2, SMIM5, RECQL5, SAP30BP, SAP30BP-AS1, AC087289.5, SRP68, EXOC7, CYGB, SNORD1B, LOC105274304, MXRA7, MGAT5B, LOC112268198, ENSG00000283914, SOCS3, SOCS3-DT, ENSG00000289922, AC022966.1, TIMP2, C1QTNF1, ENGASE, MIR4739, LINC02078, ENSG00000262772,
CBX4, AC100791.1, LOC124904072, AC120024.1, RPTOR, ENSG00000289764, LOC124904076, AC127496.5, BAIAP2, TEPSIN, RENO1, BAHCC1, ENSG00000289182, AC139149.1, ALYREF, NPB, DCXR, DCXR-DT, GPS1, RFNG, SECTM1, FN3KRP, ENSG00000263063, ENSG00000279143, TYMS,
ENSG00000176912, AP001178.1, YES1, AP000894.4, SMCHD1, CBX3P2, IGLJCOR18, ENSG00000177337, ZBTB14, MTCL1, GACAT2, RALBP1, ENSG00000280302, ENSG00000289550, TUBB6, SPIRE1, AP005482.2, PTPN2, CEP192, ENSG00000266969, ENSG00000267756, LINC01443, GREB1L, AC106037.3, MIB1,
AC090912.3, IMPACT, AC007922.3, SS18, KCTD1, AC090206.1, CDH2, DSG2, RNF125, ENSG00000263917, RNF138, ENSG00000265008, AC015563.2, AC025887.1, NOL4, AC104985.2, ZNF24, RPRD1A, ELP2, SLC39A6, ENSG00000288917, MOCOS, COSMOC, ENSG00000267101, ARK2N,
ARK2C, IER3IP1, ENSG00000267228, ENSG00000264971, LIPG, MYO5B, WDR7, ENSG00000267146, FECH, MALT1, MALT1-AS1, PHLPP1, VPS4B, SERPINB5, HMSD, LOC100421257, CNDP1, ENSG00000266256, ENSG00000265261, MBP, ENSG00000279416, NFATC1, ENSG00000279397, ENSG00000267287, SLC66A2,
HSBP1L1, AC139100.1, MADCAM1, HCN2, FGF22, RNF126, AC004156.1, CFD, MED16, RNU6-9, KISS1R, AC005379.1, AC005391.1, GRIN3B, ABCA7, ENSG00000279753, POLR2E, SBNO2, STK11, APC2, IZUMO4, MOB3A, JSRP1, OAZ1, ENSG00000273734,
THOP1, ZNF554, ZNF555, ENSG00000267063, ZNF77, SMIM24, ENSG00000252408, CACTIN, APBA3, MRPL54, MATK, STAP2, AC011498.6, SEMA6B, AC005594.1, ENSG00000290068, PLIN3, ENSG00000289543, FUT5, RANBP3, RANBP3-DT, CLPP, AC011491.3, SLC25A23, ENSG00000269546,
C3, TRIP10, ZNF557, MBD3L3, ARHGEF18, ENSG00000267852, XAB2, PET100, ENSG00000268400, CLEC4M, ENSG00000269153, AC010336.6, ELAVL1, ANGPTL4, MARCHF2, MUC16, ENSG00000283108, ZNF266, ENSG00000287275, COL5A3, C3P1, ANGPTL6, MRPL4, ENSG00000266978, ICAM3,
KRI1, AP1M2, MIR199A1, CARM1, RAB3D, TMEM205, ACP5, ENSG00000220949, ZNF491, AC008543.5, ZNF69, ZNF442, PRDX2, THSD8, RNASEH2A, NFIX, AC007787.1, C19orf53, AC008686.1, PALM3, MISP3, CLEC17A, OR10B1P, CYP4F22, ENSG00000277766,
ENSG00000269095, DDA1, NIBAN3, UNC13A, RPL18A, MPV17L2, JUND, MIR3188, MIR3189, ISYNA1, AC010335.1, KXD1, GDF1, CERS1, SLC25A42, LPAR2, ZNF101, ZNF254, AC092279.1, ERVE-5, AC008991.1, AC007786.4, C19orf12, ENSG00000289030, ENSG00000288072,
ZNF536, PDCD5, NUDT19, ENSG00000267475, ENSG00000290058, ENSG00000267245, RHPN2, AC008738.1, ENSG00000289378, ENSG00000267714, AC008738.2, CEBPG, LSM14A, UBA2, LOC124904695, WTIP, SCN1B, HPN, LOC124904701, AD000090.1, KMT2B, U2AF1L4, ENSG00000267120, LIN37, TEX14BP,
SDHAF1, SYNE4, ZFP82, ZNF829, ZNF568, ZNF585A, ZNF383, LINC01535, ZNF607, ENSG00000267552, AC093227.1, ZNF573, ENSG00000267422, ENSG00000291089, SIPA1L3, WDR87, SPINT2, KCNK6, PSMD8, TSLIG3C, ENSG00000267375, AC011455.1, ENSG00000269547, SAMD4B, PAF1,
MED29, RPS16, ZNF546, TTC9B, CCNP, SHKBP1, ENSG00000271299, AC011510.1, TGFB1, B9D2, CD79A, ARHGEF1, RABAC1, ENSG00000213904, CEACAM1, ZNF576, IRGQ, SRRM5, ENSG00000290609, KCNN4, ZNF283, AC006213.2, ENSG00000267191, ZNF45, ZNF223,
ZNF234, ENSG00000289428, PVR, BCL3, AC005757.1, ERCC1, GIPR, DMPK, IRF2BP1, HIF3A, PPP5C, ENSG00000279161, PRKD2, HNRNPMP2, ARHGAP35, INAFM1, MEIS3, KPTN, ENSG00000268061, BICRA, AC010519.1, BICRA-AS2, LIG1, ZSWIM9, EMP3,
KDELR1, SULT2B1, SACK1E, AC022154.1, NUCB1, NUCB1-AS1, GYS1, RUVBL2, SAXO3, KCNA7, TRPM4, TEAD2, DKKL1, AP2A1, IZUMO2, KCNC3, NAPSB, NR1H2, ENSG00000142539, GARIN5A, AC008743.1, SYT3, ENSG00000228674, KLK8, KLK10,
KLK13, KLK14, ETFB, ENSG00000268889, SIGLEC6, ZNF175, ENSG00000269388, LINC01530, HAS1, ZNF432, AC011468.5, ENSG00000290987, RNU6-982P, ENSG00000269842, MYADM, ENSG00000228323, PRKCG, NDUFA3, OSCAR, LENG1, TMC4, LENG9, ENSG00000267265, RDH13, EPS8L1,
DNAAF3, LOC124904795, PTPRH, AC010327.5, AC010327.7, BRSK1, KMT5C, GARIN5B, IL11, TMEM238, SHISA7, ZNF581, EPN1, AC008735.2, GALP, AC006116.5, ZNF667-AS1, ZNF667, ZNF470, ZNF470-DT, LOC100419839, ZNF805, ZNF773, ZNF550, ZNF134,
ZNF551, ENSG00000269026, ERVK3-1, A1BG, ZNF497, ENSG00000268230, ENSG00000269054, ZNF837, LINC02560, ZNF324B, ZNF446, AC012313.7, RN7SL693P, UBE2M, ENSG00000267858, MZF1, RPL23AP79, SH3YL1, ACP1, LOC105373352, AC144450.1, AC093390.2, ENSG00000288786, EIPR1, TRAPPC12,
ADI1, LOC124907725, AC010907.2, ENSG00000289136, DCDC2C, AC010907.1, SOX11, ENSG00000224128, AC108025.1, ENSG00000236790, MBOAT2, ENSG00000290023, AC093904.4, ADAM17, ENSG00000271855, ENSG00000240960, ENSG00000289033, AC104794.4, KCNF1, FLJ33534, CIMIP5, SLC66A3, ENSG00000230952, LINC00570, GREB1
